Organism: Homo sapiens
Source: ChEA3 tissue library, skin
Content: genes co-expressed with the factor in samples of this tissue

Co-expressed genes (300):
DPYSL5, EN2, SOX1, NCAN, KLHDC8A, POU3F2, SOX11, POU3F4, RFX4, PRTG, TTYH1, CRB2, GSX1, GBX2, CNPY1, APC2, CNTFR, SOX3, PCDH19, CTNND2, EFCC1, CELF3, ILDR2, IGDCC3, SMOC1,
CPNE4, SEMA5B, RP11-216N14.5, TMEM151B, BASP1P1, GRM3, TAAR3P, NES, TUBA1A, LRRC55, SPSB4, HNRNPUP1, DCC, KCNC1, RP11-341A11.3, NEUROG2, POU3F3, LRRTM3, SCRT1, LRRC4B, ST8SIA2, PCDH15, PEG10, TRAPPC13P1, CACNG4,
RGMA, PCDH8, NKAIN4, IGFBPL1, NXPH1, BTBD17, ST6GALNAC5, LY6H, EPCIP, TOX3, MSI1, DTX4, PLCH1, DPYSL4, PTPRZ1, RP11-56P9.5, RP1-161N10.1, PREX1, GREB1, RP11-96L14.8, APLP1, OR5BQ1P, GREB1L, ELAVL3, MARCKSL1,
COL2A1, PNMA2, CTC-398G3.6, MMD2, OR5AK4P, KCNH8, CCDC177, SNAI1P1, TMEM121B, VN1R65P, TMEM200C, SOX21, GALP, ZIC1, CRMP1, BRSK2, RP11-72M10.7, FOXB1, PTPRD, KCNQ2, MACROH2A2, OR5AK2, WSCD1, MTTP, RHBDL3,
SHD, SLC35F1, PTPRN2, CTXN1, PRYP5, CKB, SEPTIN3, GRIN2B, RP11-364B14.3, PTN, DUX4L45, GXYLT1P3, BHLHE23, OR7L1P, MAPK10, CTD-2533K21.2, FIGNL2, CACNG7, LGI2, FGF12, TAGLN3, MED15P8, DBX1, SRGAP3, RP11-983C2.1,
TUBB2B, EFNA2, IGHD3-22, FXYD6, OR5AO1P, TSPY14P, RPS14P7, GAP43, RP11-677O4.5, IGHD2OR15-2A, IGHD2OR15-2B, USP9YP18, HMGN2P6, REXO1L5P, RP1-207H1.2, LA16C-2F2.5, IGHVII-22-1, RP11-373F14.2, TSPAN11, IGHV3-50, GNG4, RP11-317O24.3, RP11-598G2.1, RP11-407A16.8, AC007967.2,
UBDP1, TSPY23P, WI2-2221J1.1, RP4-655C5.7, IGLV3-31, RP11-373F14.1, IGHVIII-67-3, AC008641.1, RP11-413N13.1, AC098784.1, IGHVIII-26-1, USP9YP33, GU182353.5, REXO1L9P, RP11-726G23.8, ELOCP12, ELOCP6, RAB9AP5, CTD-3216D2.4, ELOCP10, ELOCP34, RP11-468N14.8, CTD-2057D4.2, USP9YP16, RP11-586K12.5,
AC010518.3, RP11-1437A8.2, RP11-76H14.5, IGHVII-67-1, RP11-27G13.5, RP11-529J17.5, NMTRS-TGA3-1, RP11-395E19.5, AC005042.1, AC006499.9, AC008622.1, AC009121.1, AC011380.1, AC012363.1, AC016734.1, AC018902.1, AC022210.1, AC026449.1, AC055866.1, AC063956.1, AC063956.2, AC069499.1, AC073130.2, AC104581.1, AC105009.1,
AL138751.1, AL158839.1, AL162426.1, AL356135.1, AP001888.1, CH17-184J24.2, CH17-184J24.3, CH17-184J24.4, CH17-220P3.1, CH17-220P3.2, CH17-220P3.3, CR759815.1, CR847794.1, CT476828.15, CT476828.7, CT476828.8, GU182339.6, GU182343.5, GU182351.11, GU182354.3, GU182354.5, GU182358.3, IGHD1-1, IGHD1-14, IGHD1-20,
IGHD1-26, IGHD1-7, IGHD1OR15-1A, IGHD1OR15-1B, IGHD2-21, IGHD4-11, IGHD4-17, IGHD4-23, IGHD4-4, IGHD4OR15-4A, IGHD4OR15-4B, IGHD5-12, IGHD5-18, IGHD5-24, IGHD5-5, IGHD5OR15-5A, IGHD5OR15-5B, IGHD6-13, IGHD6-19, IGHD6-25, IGHD6-6, IGHD7-27, IGHV1OR16-2, IGHVIII-22-2, REXO1L10P,
RP1-66C13.2, RP11-145M9.2, RP11-147B8.3, RP11-157B13.10, RP11-23E10.5, RP11-324E6.8, RP11-32B5.4, RP11-483E23.12, RP11-536P16.11, RP6-166C19.17, RP6-166C19.18, RP6-166C19.20, RP6-166C19.23, SPDYE13, TRBD1, TRDD1, TRDD2, TRDD3, USP9YP24, VN1R105P, WI2-1043J20.1, XXBAC-BCX105G6.11, NUP210P2, IGLVI-42, TRIM60P10Y,
RP11-5K16.3, IGHD3OR15-3A, IGHD3OR15-3B, DNAJC19P2, RP1-81D8.6, GU182338.2, IGLVIV-53, GU182352.6, SLC25A1P2, AL049872.1, IGHVIII-25-1, AC006445.1, LL22NC03-102D1.16, AC010518.2, XXBAC-B33L19.10, TRAPPC2P8, AC137675.1, RP11-856M7.7, IGHVIII-67-2, RP11-536C10.22, TSPY16P, USP9YP35, KRT18P53, IGLVVII-41-1, AC017019.1

Transcription factor: PAX5 (paired box 5)
